microRNA set: GNA13
Species: Homo sapiens
Database: miEAA, NPInter mature

microRNAs (33):
hsa-miR-4465 hsa-miR-759 hsa-miR-1297 hsa-miR-3164 hsa-miR-26a-2-3p hsa-miR-298 hsa-miR-3162-5p hsa-miR-570-3p hsa-miR-136-3p hsa-miR-100-5p hsa-miR-31-3p hsa-miR-26b-3p hsa-miR-224-3p hsa-miR-139-3p hsa-miR-96-3p hsa-miR-141-3p hsa-miR-9-3p hsa-miR-194-5p hsa-miR-411-3p hsa-miR-520f-3p hsa-miR-630 hsa-miR-4257 hsa-miR-589-3p hsa-miR-3120-3p hsa-miR-125a-3p
hsa-miR-655-3p hsa-miR-3145-3p hsa-miR-522-3p hsa-miR-200a-3p hsa-miR-203a-3p hsa-miR-1271-5p hsa-miR-182-3p hsa-miR-379-3p
